Carnosine
Homo sapiens, Harmonizome dataset HMDB Metabolites of Enzymes

Link: http://www.hmdb.ca/metabolites/HMDB00033
Set type: metabolite
Association: protein-metabolite associations by manual literature curation
Measurement: association by literature curation

Genes (7):
CARNS1, CNDP1, HDC, HSPA1A, MPO, SLC15A2, VIM
